# Absent pituitary stalk

Organism: Homo sapiens
Source: Human Phenotype Ontology gene annotations

A developmental defect characterized by failure to develop of the pituitary stalk. The pituitary stalk, also known as the infundibulum or infundibular stalk, is the connection between the hypothalamus and the pituitary gland.

Genes with this phenotype in their diseases (3):
- OTX2 (orthodenticle homeobox 2): syndromic microphthalmia type 5 (OMIM:610125, 2/2)
- ROBO1 (roundabout guidance receptor 1): pituitary hormone deficiency, combined or isolated, 8 (OMIM:620303, 2/5)
- ZRSR2 (zinc finger CCCH-type, RNA binding motif and serine/arginine rich 2): orofaciodigital syndrome 21 (OMIM:301132, 3/3)

Genes in whose patients this phenotype was looked for and not seen (1):
- FAAP100 (FA core complex associated protein 100): Fanconi anemia complementation group X (OMIM:621258, 0/3)

Identifier: HP:0034976
Parent terms: is a Abnormal pituitary stalk morphology
